positive regulation of phosphate metabolic process
Homo sapiens, Harmonizome dataset GO Biological Process Annotations 2015

Any process that activates or increases the frequency, rate or extent of the chemical reactions and pathways involving phosphates. (Gene Ontology, GO_0045937)

Link: http://amigo.geneontology.org/amigo/term/GO:0045937
Set type: biological process

Genes (957):
ABCA1, ABCA7, ABI1, ABL1, ABL2, ACADVL, ACE, ACKR3, ACR, ACSL1, ACSL3, ACVR1, ACVR1B, ACVR2A, ACVR2B, ACVRL1, ADAM17, ADAM8, ADAM9, ADCY1, ADCY2, ADCY3, ADCY4, ADCY5, ADCY6,
ADCY7, ADCY8, ADCY9, ADCYAP1, ADCYAP1R1, ADD1, ADIPOQ, ADM, ADORA1, ADORA2A, ADORA2B, ADORA3, ADRA1A, ADRA1B, ADRA2A, ADRA2B, ADRA2C, ADRB1, ADRB2, ADRB3, AFAP1L2, AGT, AGTR2, AIF1, AJUBA,
AKAP12, AKAP5, AKAP6, AKAP9, AKT1, AKT2, AKTIP, ALK, ALOX12B, ALOX15, ALS2, AMBRA1, ANG, ANGPT1, ANGPT4, ANKLE2, ANKRD6, ANXA2, APOC2, APOE, AR, ARAF, AREG, ARFGAP1, ARHGAP8,
ARHGEF2, ARL2BP, ARL6IP5, ARRB1, ARRB2, ASNS, ATF3, ATF4, ATF6, ATG14, ATP2B4, ATP6AP1, ATP6V0D1, AVP, AVPI1, AVPR2, AXIN1, AXIN2, BAD, BAG4, BAK1, BANK1, BAX, BCAR3, BCL10,
BCL2, BDNF, BIRC7, BMP10, BMP15, BMP2, BMP3, BMP4, BMP5, BMP6, BMP7, BMP8A, BMP8B, BMPER, BMPR1A, BMPR2, BRAF, BTBD10, C1QTNF1, C1QTNF2, C3, C5, C5AR1, C5AR2, CAB39,
CACUL1, CALCA, CALCR, CALCRL, CALR, CAMK1, CAMK2D, CAMP, CAP1, CAP2, CAPRIN2, CARD10, CARD14, CARD9, CARTPT, CAV1, CAV2, CAVIN3, CCDC88A, CCK, CCL19, CCL2, CCL21, CCL3, CCL5,
CCN1, CCN2, CCNB1, CCND1, CCND2, CCND3, CCNK, CCNQ, CCNY, CCR1, CCR7, CD24, CD27, CD300A, CD36, CD3E, CD4, CD40, CD44, CD74, CD80, CD81, CDC25B, CDC42, CDCA2,
CDH2, CDK1, CDK10, CDK2AP1, CDK5, CDK5R1, CDK5R2, CDK9, CDKN1A, CDON, CEMIP, CENPE, CHI3L1, CHP2, CHRM1, CHRM2, CHRM3, CHRM4, CHRM5, CHRNA3, CIB1, CIMAP3, CLCF1, CLIP3, CLSPN,
CLU, CNEP1R1, CNTF, COPS8, CREBL2, CRH, CRHR1, CRIPTO, CRK, CRKL, CRLF1, CSF1, CSF1R, CSF2, CSF3, CSK, CSNK1D, CSNK2B, CSPG4, CTDSP2, CTF1, CTNNB1, CUL7, CXCL10, CXCL11,
CXCL8, CXCL9, CXCR4, CXXC1, CYSLTR2, DAB1, DAB2, DAB2IP, DAXX, DBF4B, DBNL, DCC, DCTN1, DDIT3, DDR2, DDRGK1, DDX11, DIRAS1, DIRAS2, DIXDC1, DLC1, DLG1, DNAJB11, DNAJB9, DNAJC27,
DNAJC3, DOCK7, DOK7, DRD1, DRD2, DRD3, DRD4, DRD5, DSCAM, DSTYK, DUSP12, DUSP15, DUSP19, DUSP22, DUSP26, DVL2, DVL3, DYNAP, ECT2, EDA2R, EDEM1, EDN1, EDN3, EDNRA, EDNRB,
EEF1A2, EFNA1, EFNA5, EGF, EGFR, EHD4, EIF2AK2, EIF2AK3, EIF2S1, ELANE, EMP2, ENG, EPGN, EPHA4, EPHA8, EPO, ERBB2, ERBB3, ERBB4, ERCC6, EREG, ERN1, ERP29, EXTL3, EZH2,
F2, F2R, F2RL1, FABP3, FBH1, FBXW7, FCER1A, FFAR4, FGA, FGB, FGF1, FGF10, FGF13, FGF18, FGF19, FGF2, FGF20, FGF21, FGF23, FGF4, FGF7, FGF9, FGFR1, FGFR2, FGFR3,
FGFR4, FGG, FGR, FIZ1, FKBP14, FLCN, FLT1, FLT3, FLT3LG, FLT4, FNDC1, FNIP1, FNIP2, FPR1, FRS2, FSHR, FZD1, FZD10, FZD2, FZD4, FZD5, FZD7, FZD8, GAB1, GADD45A,
GADD45B, GADD45G, GAREM1, GAS6, GATA1, GBA1, GCG, GCK, GCKR, GCNT2, GDF1, GDF10, GDF11, GDF15, GDF2, GDF3, GDF5, GDF6, GDF7, GDF9, GFPT1, GH1, GHR, GHRH, GHRHR,
GHRL, GIPR, GLIPR2, GLMN, GLP1R, GNAI2, GNAL, GNG3, GOSR2, GPER1, GPLD1, GPR161, GPR183, GPR21, GPR3, GPR37, GPR37L1, GPR52, GPR55, GPR65, GPRC5B, GRB10, GREM1, GRK1, GRM1,
GRM4, GRM5, GSK3A, GSK3B, GUCA1A, GUCA1B, GUCA1C, GUCA2A, GUCA2B, GUCY1A1, GUCY1A2, HACD3, HAX1, HDAC3, HDGF, HERPUD1, HES1, HES5, HFE, HGF, HIPK2, HMGCR, HPX, HRAS, HRH1,
HRH2, HRH3, HRH4, HSP90AB1, HSP90B1, HSPA2, HSPA5, HTR2A, HTR2B, HTR2C, HTR4, HYOU1, ICAM1, IFNA10, IFNA14, IFNA16, IFNA17, IFNA2, IFNA21, IFNA4, IFNA5, IFNA6, IFNA7, IFNA8, IFNB1,
IFNE, IFNG, IFNK, IFNL1, IFNW1, IGBP1, IGF1, IGF1R, IGF2, IGFBP1, IGFBP3, IGFBP4, IKBKG, IL11, IL12A, IL12B, IL13, IL15, IL18, IL1A, IL1B, IL1RN, IL2, IL20, IL21,
IL23A, IL23R, IL24, IL26, IL3, IL31RA, IL34, IL4, IL5, IL6, IL6R, IL6ST, ILK, INHA, INHBA, INHBB, INHBC, INHBE, INS, INSL3, INSR, IQGAP1, IQGAP3, IRAK1, IRAK2,
IRS1, ISL1, ITGA1, ITGA2, ITGA5, ITGA6, ITGB1, ITGB1BP1, ITGB3, ITLN1, ITSN1, JAK2, JTB, KCTD20, KDELR3, KDR, KIDINS220, KIF14, KISS1R, KIT, KITLG, KL, KLB, KLHDC3, KNDC1,
KRAS, KSR1, LACRT, LAMTOR1, LAMTOR2, LAT, LATS1, LCK, LCP2, LEFTY1, LEFTY2, LEP, LHCGR, LIF, LMNA, LPAR1, LPAR2, LPAR3, LRP8, LRRK1, LRRK2, LRRN3, LTBR, LTF, LYN,
MAD2L2, MADD, MAGED1, MAGI2, MAGI3, MALT1, MAP2K1, MAP2K2, MAP2K3, MAP2K4, MAP2K5, MAP2K6, MAP2K7, MAP3K1, MAP3K10, MAP3K11, MAP3K12, MAP3K13, MAP3K14, MAP3K15, MAP3K19, MAP3K2, MAP3K20, MAP3K21, MAP3K3,
MAP3K4, MAP3K5, MAP3K6, MAP3K7, MAP3K8, MAP3K9, MAP4K1, MAP4K2, MAP4K5, MAPK1, MAPK10, MAPK11, MAPK14, MAPK15, MAPK3, MAPK8IP2, MAPK8IP3, MAPK9, MAPKAPK2, MAPKAPK3, MAPKAPK5, MAPRE3, MARK2, MAS1, MAVS,
MBTPS1, MBTPS2, MC1R, MC2R, MC3R, MC4R, MC5R, MDFI, MDFIC, MEF2C, MET, MID1, MIF, MINK1, MLST8, MMD, MMD2, MMP9, MOB1B, MOB2, MOS, MRAP, MRAP2, MRE11, MST1R,
MSTN, MT3, MTNR1A, MTOR, MUC20, MUL1, MUSK, MYDGF, NBN, NCKAP1L, NDRG4, NEK1, NEK10, NENF, NEURL1, NF1, NGF, NIBAN1, NKX3-1, NOD1, NOD2, NODAL, NOS1, NOS2, NOS3,
NOX1, NOX4, NPNT, NPPC, NPR1, NPTN, NRAS, NRG1, NRG3, NRK, NRP1, NSMF, NTF3, NTRK1, NTRK2, NTRK3, OPRD1, OPRM1, OSM, OSTN, P2RX7, P2RY1, P2RY11, PAK1, PAK2,
PAK3, PARK7, PARP16, PDCD10, PDE5A, PDE6G, PDE6H, PDGFA, PDGFB, PDGFC, PDGFRA, PDGFRB, PDIA5, PDIA6, PDPK1, PELI2, PF4, PFKFB1, PFKFB2, PFN2, PHIP, PID1, PIK3CA, PIK3CB, PIK3CG,
PIK3R5, PIK3R6, PILRB, PIN1, PINK1, PKD1, PKD2, PKN1, PLA2G1B, PLA2G2A, PLA2G5, PLA2G6, PLAUR, PLCB1, PLCE1, PLCG1, PLEK, PLK1, PLPP3, POU1F1, PPARGC1A, PPARGC1B, PPP1R15A, PPP1R16B, PPP1R7,
PPP2CA, PPP2R3C, PPP2R5A, PPP2R5B, PREB, PRKAA1, PRKACA, PRKACB, PRKACG, PRKAG1, PRKAG2, PRKAR1A, PRKAR1B, PRKAR2A, PRKAR2B, PRKCA, PRKCD, PRKCE, PRKCZ, PRKD1, PRKD2, PRLR, PROK1, PROK2, PROM2,
PROX1, PRR5, PRR5L, PSEN1, PSMD10, PSRC1, PTGIR, PTH, PTH1R, PTHLH, PTK2, PTK2B, PTPA, PTPN1, PTPN11, PTPRC, PXN, PYCARD, RAC1, RACK1, RAD50, RAF1, RALB, RAMP1, RAMP2,
RAP1A, RAP1B, RAP2A, RAP2B, RAP2C, RAPGEF1, RAPGEF2, RAPGEF3, RARA, RARRES2, RASGRP1, RB1CC1, RBPMS, RCVRN, RELN, RGCC, RICTOR, RIPK1, RIPK2, RIPK3, RLN2, RPS27A, RPS6KA4, RPS6KA5, RPTOR,
RSPO1, RUNDC3A, RXFP2, RYK, S100A12, S100A7, S1PR2, SAA1, SASH1, SBK2, SCIMP, SDC4, SDCBP, SEC31A, SEMA4C, SEMA4D, SEMA7A, SENP2, SERP1, SERPINF2, SFRP2, SHC1, SHC2, SIRT1, SLC11A1,
SLC27A1, SMAD3, SMAD4, SMPD1, SMYD3, SNCA, SNX9, SOD1, SORBS3, SOX2, SOX9, SPAG9, SPDYA, SPHK1, SPRY2, SQSTM1, SRC, SRCIN1, SRPRA, SRPRB, SSR1, SSTR4, STIL, STK11, STK25,
STK3, STK4, STOML2, STRADA, STRADB, SYK, SYMPK, SYVN1, TAAR1, TAAR2, TAAR5, TAAR6, TAAR8, TAB1, TAB2, TAB3, TAOK1, TAOK2, TAOK3, TATDN2, TBK1, TBX1, TEK, TENM1, TERF2IP,
TFF2, TGFA, TGFB1, TGFB2, TGFB3, TGFBR1, TGFBR2, THBS1, THBS4, THPO, TIMP2, TIRAP, TLN1, TLR3, TLR4, TLR6, TLR9, TNF, TNFRSF10A, TNFRSF10B, TNFRSF11A, TNFRSF14, TNFRSF1A, TNFSF11, TNFSF15,
TNIK, TNK2, TOM1L1, TP53, TP73, TPD52L1, TPP1, TPX2, TRAF2, TRAF4, TRAF6, TRAF7, TREM2, TRIM5, TSHR, TSPYL2, TTK, TXN, UBA52, UBB, UBC, UCN, UNC119, UNC5CL, VANGL2,
VAPB, VAV2, VAV3, VEGFA, VEGFC, VIP, VIPR2, VLDLR, VRK3, VTN, WFS1, WIPI1, WNK3, WNT1, WNT11, WNT16, WNT3A, WNT5A, WNT7A, WNT7B, WWC1, XBP1, XDH, YIF1A, YWHAB,
ZBTB17, ZEB2, ZFP91, ZNF16, ZNF622, ZP3, ZP4
